Gene set: PMC8299217-mmc2.xlsx-FOXJ1 High Ciliated Cells-Unnamed 6 FOXJ1
Species: Homo sapiens
Database: Enrichr library Rummagene transcription factors
Study: PMC8299217
Set type: gene sets mined from supplementary tables of open-access papers
Resource: https://rummagene.com/

Genes (32):
ADH1B, EIF5AL1, SMIM22, IGFBP2, XAF1, EIF5A, AGR3, ADH1C, IFI27, RYR3, SLPI, IFITM2, SAA2, ADH1A, DDX3Y, LCN2, TNFAIP2, FLNB, TMEM14DP, IFI27L1, TMEM14EP, SAA1, APOD, SCGB2A2, TFF3,
TMEM14C, LY6E, IFI27L2, SCGB2A1, TMEM14B, IFITM3, CTSH
